Organism: Xenopus tropicalis
Source: Alliance of Genome Resources disease annotations
Evidence codes: IEA electronic annotation

Associated genes (2):
- tgfb1 (transforming growth factor beta 1): implicated via orthology, IEA based on TGFB1 (Hsa)
- drd1 (dopamine receptor D1): marker via orthology, IEA based on Drd1 (Rno)

Further genes annotated to more specific terms (1):
mims1

Disease: tracheal stenosis
A pathological narrowing of the TRACHEA.
Identifier: DOID:3227
Synonyms: stenosis of trachea; Tracheal Stenoses
Parent terms: is a tracheal disease
Child terms with annotated genes: spondyloepimetaphyseal dysplasia with tracheal stenosis and ectodermal dysplasia (1)
